Organism: Homo sapiens
Source: miEAA, NPInter mature

microRNAs (2):
hsa-miR-7-2-3p, hsa-miR-491-3p

microRNA set: RFX5
